microRNA set: plasma membrane to endosome transport (GO:0048227)
Species: Homo sapiens
Database: miEAA, GO Annotations indirect mature

microRNAs (347):
hsa-miR-6134, hsa-miR-3165, hsa-miR-6880-5p, hsa-miR-548c-3p, hsa-miR-6730-5p, hsa-miR-6077, hsa-miR-301a-3p, hsa-miR-4774-3p, hsa-let-7a-2-3p, hsa-miR-4668-5p, hsa-miR-613, hsa-miR-483-3p, hsa-miR-3117-3p, hsa-miR-339-5p, hsa-miR-3680-5p, hsa-miR-6799-5p, hsa-miR-129-5p, hsa-miR-6788-5p, hsa-miR-4651, hsa-miR-10a-5p, hsa-miR-6796-5p, hsa-miR-5589-5p, hsa-miR-765, hsa-miR-6760-5p, hsa-miR-4282,
hsa-miR-4275, hsa-miR-3164, hsa-miR-7106-5p, hsa-miR-3689c, hsa-miR-6864-3p, hsa-miR-4796-3p, hsa-miR-3680-3p, hsa-miR-6894-5p, hsa-miR-6780a-5p, hsa-miR-448, hsa-miR-6873-5p, hsa-miR-5579-3p, hsa-miR-340-5p, hsa-miR-335-5p, hsa-miR-4706, hsa-miR-4433a-3p, hsa-miR-6826-5p, hsa-miR-130b-3p, hsa-miR-185-3p, hsa-let-7c-5p, hsa-miR-589-3p, hsa-miR-5011-5p, hsa-miR-493-5p, hsa-miR-20a-5p, hsa-miR-4265,
hsa-miR-4430, hsa-miR-6501-3p, hsa-miR-22-3p, hsa-miR-30b-3p, hsa-miR-24-3p, hsa-miR-4656, hsa-miR-3666, hsa-miR-20b-5p, hsa-miR-30c-2-3p, hsa-miR-4644, hsa-miR-889-3p, hsa-miR-4432, hsa-miR-6893-5p, hsa-miR-6129, hsa-miR-5681a, hsa-miR-6869-5p, hsa-miR-6856-5p, hsa-miR-760, hsa-miR-4693-3p, hsa-miR-6513-5p, hsa-miR-29c-5p, hsa-miR-6748-5p, hsa-miR-3152-5p, hsa-miR-4664-5p, hsa-miR-6801-5p,
hsa-miR-8087, hsa-miR-1910-3p, hsa-miR-5197-3p, hsa-miR-507, hsa-miR-608, hsa-miR-3150b-5p, hsa-miR-6849-3p, hsa-miR-4759, hsa-miR-214-3p, hsa-miR-219a-1-3p, hsa-miR-125b-5p, hsa-miR-892c-5p, hsa-miR-6819-5p, hsa-miR-6882-5p, hsa-miR-4683, hsa-miR-1204, hsa-miR-4273, hsa-miR-433-3p, hsa-miR-181b-5p, hsa-miR-6133, hsa-miR-6800-3p, hsa-miR-3614-5p, hsa-miR-657, hsa-miR-1-3p, hsa-miR-8081,
hsa-miR-557, hsa-miR-4505, hsa-miR-6127, hsa-miR-5194, hsa-miR-221-3p, hsa-miR-6771-3p, hsa-miR-6785-5p, hsa-miR-374a-5p, hsa-miR-6812-5p, hsa-miR-92a-3p, hsa-miR-1909-3p, hsa-let-7g-3p, hsa-miR-499a-5p, hsa-let-7e-5p, hsa-miR-940, hsa-miR-4736, hsa-miR-6759-5p, hsa-miR-556-3p, hsa-miR-93-5p, hsa-miR-548t-5p, hsa-miR-298, hsa-miR-6747-5p, hsa-miR-4257, hsa-miR-6825-5p, hsa-miR-18a-5p,
hsa-miR-23b-5p, hsa-miR-4510, hsa-miR-4735-3p, hsa-miR-6756-5p, hsa-miR-18b-5p, hsa-miR-4296, hsa-miR-3714, hsa-miR-183-5p, hsa-miR-7974, hsa-miR-509-5p, hsa-miR-6745, hsa-miR-154-5p, hsa-miR-4684-5p, hsa-miR-3613-3p, hsa-miR-19a-3p, hsa-miR-6738-5p, hsa-miR-9500, hsa-miR-19b-3p, hsa-miR-758-5p, hsa-miR-593-3p, hsa-miR-3677-3p, hsa-miR-1295b-3p, hsa-miR-193b-3p, hsa-miR-6772-5p, hsa-miR-4489,
hsa-miR-92b-5p, hsa-miR-4283, hsa-miR-6716-5p, hsa-miR-519c-3p, hsa-miR-4293, hsa-miR-4677-5p, hsa-miR-487a-5p, hsa-miR-615-3p, hsa-miR-1293, hsa-miR-23a-5p, hsa-miR-454-3p, hsa-miR-4685-3p, hsa-miR-4768-3p, hsa-miR-4520-2-3p, hsa-miR-4418, hsa-miR-205-3p, hsa-miR-1185-5p, hsa-miR-3652, hsa-miR-605-3p, hsa-miR-6500-3p, hsa-miR-185-5p, hsa-miR-6504-3p, hsa-miR-4687-3p, hsa-miR-30c-1-3p, hsa-miR-206,
hsa-miR-6732-3p, hsa-miR-183-3p, hsa-miR-340-3p, hsa-miR-124-3p, hsa-miR-363-5p, hsa-miR-6855-5p, hsa-miR-4437, hsa-miR-6514-3p, hsa-miR-6779-5p, hsa-miR-155-5p, hsa-miR-3913-5p, hsa-miR-4747-5p, hsa-miR-4731-5p, hsa-miR-182-5p, hsa-miR-656-3p, hsa-miR-1273h-5p, hsa-miR-6876-5p, hsa-miR-487b-5p, hsa-miR-377-5p, hsa-miR-526b-3p, hsa-miR-181d-5p, hsa-miR-7156-5p, hsa-miR-6086, hsa-miR-6769b-5p, hsa-miR-8080,
hsa-miR-590-3p, hsa-miR-181a-5p, hsa-miR-31-5p, hsa-miR-6769a-5p, hsa-miR-548az-5p, hsa-miR-211-5p, hsa-miR-4773, hsa-miR-4536-5p, hsa-miR-8055, hsa-miR-1270, hsa-miR-4322, hsa-miR-8083, hsa-miR-142-3p, hsa-miR-6739-3p, hsa-miR-4802-5p, hsa-miR-301b-3p, hsa-miR-4761-5p, hsa-miR-6515-5p, hsa-miR-4295, hsa-miR-548ah-5p, hsa-miR-6894-3p, hsa-miR-6895-3p, hsa-miR-7154-3p, hsa-miR-133b, hsa-miR-5192,
hsa-miR-4728-5p, hsa-miR-4453, hsa-miR-410-3p, hsa-miR-6818-3p, hsa-miR-3650, hsa-miR-17-5p, hsa-miR-218-2-3p, hsa-miR-1205, hsa-miR-6820-3p, hsa-miR-10b-5p, hsa-miR-6842-3p, hsa-miR-887-5p, hsa-miR-3169, hsa-miR-149-5p, hsa-miR-6749-3p, hsa-miR-620, hsa-miR-3689b-3p, hsa-miR-450a-1-3p, hsa-miR-6758-5p, hsa-miR-4452, hsa-miR-222-3p, hsa-miR-106a-5p, hsa-miR-877-3p, hsa-miR-2278, hsa-miR-4538,
hsa-miR-3672, hsa-miR-6130, hsa-miR-208b-3p, hsa-miR-3924, hsa-miR-3163, hsa-miR-5787, hsa-miR-181c-3p, hsa-miR-4506, hsa-miR-6514-5p, hsa-miR-4795-5p, hsa-miR-7160-5p, hsa-miR-8076, hsa-miR-6883-5p, hsa-miR-7977, hsa-miR-609, hsa-miR-7847-3p, hsa-miR-30d-5p, hsa-miR-4786-5p, hsa-miR-4252, hsa-miR-186-5p, hsa-miR-1827, hsa-miR-139-5p, hsa-miR-936, hsa-miR-3689a-3p, hsa-miR-1914-3p,
hsa-miR-208a-3p, hsa-miR-6766-5p, hsa-miR-149-3p, hsa-miR-6773-3p, hsa-miR-3170, hsa-miR-6089, hsa-miR-342-5p, hsa-miR-190a-3p, hsa-miR-204-5p, hsa-miR-3150a-5p, hsa-miR-1277-5p, hsa-miR-5587-5p, hsa-miR-181c-5p, hsa-miR-4468, hsa-miR-5699-3p, hsa-miR-6722-3p, hsa-miR-519b-3p, hsa-miR-5088-5p, hsa-miR-130a-3p, hsa-miR-519d-3p, hsa-miR-5694, hsa-miR-34a-5p, hsa-miR-571, hsa-miR-5002-5p, hsa-miR-133a-3p,
hsa-miR-6737-5p, hsa-miR-100-5p, hsa-miR-6507-5p, hsa-miR-6804-5p, hsa-miR-4306, hsa-miR-218-5p, hsa-miR-5586-3p, hsa-miR-3609, hsa-let-7c-3p, hsa-miR-320a-3p, hsa-miR-6878-5p, hsa-miR-96-5p, hsa-miR-153-3p, hsa-miR-6511a-5p, hsa-miR-4476, hsa-miR-4287, hsa-miR-6808-5p, hsa-miR-3122, hsa-miR-8065, hsa-miR-6776-5p, hsa-miR-224-5p, hsa-miR-5572, hsa-miR-376a-3p, hsa-miR-6809-5p, hsa-miR-769-5p,
hsa-miR-132-3p, hsa-miR-4421, hsa-miR-584-5p, hsa-miR-561-3p, hsa-miR-766-5p, hsa-miR-4747-3p, hsa-miR-519a-3p, hsa-miR-548av-3p, hsa-miR-3665, hsa-miR-383-3p, hsa-miR-450b-5p, hsa-miR-23b-3p, hsa-miR-6827-3p, hsa-miR-4483, hsa-miR-6132, hsa-miR-212-3p, hsa-miR-302a-5p, hsa-miR-4443, hsa-miR-6836-5p, hsa-miR-106b-5p, hsa-miR-5196-5p, hsa-miR-509-3-5p
